regulation of protein-containing complex assembly
Gallus gallus, Gene Ontology annotations

Any process that modulates the frequency, rate or extent of protein complex assembly.

Identifier: GO:0043254
Parent terms: is a regulation of cellular component biogenesis; is a regulation of cellular component organization
Regulates: regulates protein-containing complex assembly
Child terms with annotated genes: regulation of synaptic vesicle priming (3); negative regulation of protein-containing complex assembly (81); positive regulation of protein-containing complex assembly (100); regulation of protein polymerization (111); regulation of protein oligomerization (5); regulation of integrin activation (9); regulation of SNARE complex assembly (2); regulation of myosin II filament assembly (1); regulation of RNA polymerase II transcription preinitiation complex assembly (5); regulation of podosome assembly (2); regulation of chaperone-mediated protein complex assembly (1); regulation of high-density lipoprotein particle assembly (1); regulation of kinetochore assembly (2); regulation of proteasome assembly (1); regulation of NLRP3 inflammasome complex assembly (32); regulation of death-inducing signaling complex assembly (1); regulation of shelterin complex assembly (2); regulation of beta-catenin-TCF complex assembly (2); regulation of telomerase catalytic core complex assembly (2); regulation of clathrin coat assembly (3); regulation of eukaryotic translation initiation factor 4F complex assembly (1)
Aspect: biological process
Evidence codes: IEA electronic annotation

Genes annotated directly: involved in, IEA (8):
IKBKE, CD36, A0A8V0YYW8, NCLN, DAB2IP, PINK1, TRAF2, LATS1

Further genes annotated to more specific terms (213):
ABCA1, ABCA3, ABHD17A, ABHD8, ABITRAM, ABL1, ADCY7, ADD1, ADD2, ADD3, AIDA, AKAP9, AMBRA1, ANKRD27, ARF6, ARFGEF1, ARHGAP18, ARHGAP28, ARPC5, ARPC5L, ATM, ATR, BAG4, BAIAP2, BAIAP2L1,
BAIAP2L2, BAK1, BRCC3, BTK, C15orf62, CAMSAP1, CAMSAP2, CAND1, CAPG, CAPZA1, CAPZA2, CAPZA3, CAPZB, CARMIL1, CASR, CDC42, CDC42EP1, CDC42EP2, CDC42EP3, CDC42EP4, CDH17, CDH5, CDK5RAP2, CLIP1, CLU,
CPTP, CRACD, CRYAB, CSNK1A1, CTTN, CYFIP1, CYFIP2, CYRIA, DACT1, DBN1, DBNL, DHX33, DNAJC6, DRG1, EIF2AK2, EIF4G1, EP300, FAM120C, FAM179B, FAM49B, FARP2, FBLIM1, FCHSD1, FCHSD2, FER,
FERMT1, FERMT2, FES, FLII, FNIP2, GAK, GBA2, GIT1, GLTSCR2, GN3L, GSN, HAX1, HCK, HCLS1, HIP1R, HSF1, HSPA5, HSPA8, HSPB1, INPP5J, JAM3, JMJD6, KANK1, KANK3, KANK4,
KCNK13, KIF21A, KIF9, LATS2, LGALS3, LMOD1, LMOD2, LMOD3, LOC100859468, LOC107055444, LOC107056280, LOC419677, LRRK2, MAPRE1, MAPRE3, MARCHF5, MMP1, MPP7, MTPN, MYD88, MYL1, NAPB, NAV3, NCK1, NCKAP1,
NCKAP1L, NEK7, NLRC3, NME7, NRG1, NUMA1, OGT, OPRD1, OSBPL2, P2RX7, PAK1, PAK3, PARK7, PFN2, PFN3, PIEZO1, PPP2CA, PPP2CB, PRKCE, PRKCZ, PRKD1, PRUNE1, PSMC6, PTK2B, PTPN22,
RACK1, RAF1, RAP1B, RHOC, RIOK3, RLTPR, SCIN, SENP6, SKAP1, SLAIN1, SLAIN2, SLF1, SLIT2, SORL1, SOST, SOX9, SPTB, SPTBN1, SPTBN2, SRC, SSH1, SSH2, SSH3, STMN2, STUB1,
STX1A, SUB1, SVIL, TBCD, TENM1, TERF1, TFIP11, TFRC, THRA, TIRAP, TLR4, TMOD1, TMOD2, TMOD3, TMOD4, TPPP2, TPPP3, TRABD2B, TRAF3IP1, TRAPPC12, TREM2, TRIM65, TTBK1, TUBB2B, TWF1,
TWF2, UBLCP1, ULK1, VASP, VIL1, VILL, VPS35, WNT1, ZDHHC1, ZDHHC12, ZDHHC5, ZNF827, ZNFX1
